Disease: Eosinophilic meningitis
Species: Homo sapiens
Database: DisGeNET, all sources
UMLS: C0154652
Class: Disease or Syndrome

Score below 0.1, mostly text-mined (9):
CSF2, IL13, IL17A, LAMC2, RELA, SYT1, GORASP1, WNK1, PERCC1
